Organism: Homo sapiens
Source: Enrichr library Virus-Host PPI P-HIPSTer 2020
Set type: human proteins that interact, or are predicted to interact, with a virus or viral protein
Resource: http://phipster.org/

Genes (38):
UBC, DDB1, GSK3B, HSPA5, UBD, BRCA1, SUMO1, CALM1, PIK3R3, GRB2, LMX1B, ALB, VCAM1, YWHAB, YWHAQ, SUMO2, MTSS2, FGB, SRC, TTC3, HSPA8, YWHAZ, H4C1, YWHAG, ANXA6,
APP, YWHAE, PLCB4, SFN, FN1, APOBEC3C, YWHAH, ERBB2, ATM, ESR1, EP300, CTNNB1, H2AX

Gene list: Human parainfluenza virus 2 P protein (gene: V)
